# TG(18:3(9Z,12Z,15Z)/16:1(9Z)/18:3(9Z,12Z,15Z))

Organism: Homo sapiens
Source: Harmonizome dataset HMDB Metabolites of Enzymes
Set type: metabolite
Association: protein-metabolite associations by manual literature curation
Measurement: association by literature curation

Genes (34):
- MGLL (monoglyceride lipase)
- LIPG (lipase G, endothelial type)
- LIPF (lipase F, gastric type)
- PNPLA3 (patatin like domain 3, 1-acylglycerol-3-phosphate O-acyltransferase)
- LIPA (lipase A, lysosomal acid type)
- CPT2 (carnitine palmitoyltransferase 2)
- PLB1 (phospholipase B1)
- PNLIP (pancreatic lipase)
- CEL (carboxyl ester lipase)
- APOC3 (apolipoprotein C3)
- MOGAT1 (monoacylglycerol O-acyltransferase 1)
- CPT1B (carnitine palmitoyltransferase 1B)
- DGAT2 (diacylglycerol O-acyltransferase 2)
- CD36 (CD36 molecule (CD36 blood group))
- PNLIPRP2 (pancreatic lipase related protein 2 (gene/pseudogene))
- SLC27A1 (solute carrier family 27 member 1)
- APOA1 (apolipoprotein A1)
- MTTP (microsomal triglyceride transfer protein)
- LPL (lipoprotein lipase)
- PNLIPRP1 (pancreatic lipase related protein 1)
- LIPC (lipase C, hepatic type)
- APOE (apolipoprotein E)
- LIPE (lipase E, hormone sensitive type)
- CPT1A (carnitine palmitoyltransferase 1A)
- APOA4 (apolipoprotein A4)
- PNPLA4 (patatin like domain 4, phospholipase and triacylglycerol lipase)
- MOGAT3 (monoacylglycerol O-acyltransferase 3)
- CES1 (carboxylesterase 1)
- MOGAT2 (monoacylglycerol O-acyltransferase 2)
- APOA5 (apolipoprotein A5)
- P4HB (prolyl 4-hydroxylase subunit beta)
- DGAT1 (diacylglycerol O-acyltransferase 1)
- APOB (apolipoprotein B)
- CETP (cholesteryl ester transfer protein)

Link: http://www.hmdb.ca/metabolites/HMDB55204
